Organism: Homo sapiens
Source: Gene Ontology annotations
Aspect: biological process
Evidence codes: IEA electronic annotation; ISS sequence or structural similarity

Genes annotated directly (3):
- LYN (LYN proto-oncogene, Src family tyrosine kinase): involved in, ISS
- PLSCR1 (phospholipid scramblase 1): involved in, ISS
- PTPRE (protein tyrosine phosphatase receptor type E): involved in, IEA

Further genes annotated to more specific terms (15):
- CD226 (CD226 molecule)
- CD300A (CD300a molecule)
- CD300LF (CD300 molecule like family member f)
- CD84 (CD84 molecule)
- CNR2 (cannabinoid receptor 2)
- CRLF2 (cytokine receptor like factor 2)
- ENPP3 (ectonucleotide pyrophosphatase/phosphodiesterase 3)
- FER (FER tyrosine kinase)
- HAVCR1 (hepatitis A virus cellular receptor 1)
- MILR1
- NECTIN2 (nectin cell adhesion molecule 2)
- NR4A3 (nuclear receptor subfamily 4 group A member 3)
- PTPN6 (protein tyrosine phosphatase non-receptor type 6)
- SPHK2 (sphingosine kinase 2)
- TSLP (thymic stromal lymphopoietin)

GO term: regulation of mast cell activation
Any process that modulates the frequency, rate, or extent of mast cell activation.
Identifier: GO:0033003
Parent terms: is a regulation of leukocyte activation
Regulates: regulates mast cell activation
Child terms with annotated genes: negative regulation of mast cell activation (8); positive regulation of mast cell activation (7)
